Organism: Bos taurus
Source: Gene Ontology annotations
Aspect: molecular function
Evidence codes: IBA biological aspect of ancestor

Genes annotated directly (1):
- TTLL10 (tubulin tyrosine ligase like 10): enables, IBA

GO term: protein-glycine ligase activity, elongating
Catalysis of the posttranslational transfer of one or more glycine residues to a glycine residue covalently attached to the gamma-carboxyl group of a glutamate residue on a target protein, resulting in the elongation of a polyglycine side chain.
Identifier: GO:0070737
Synonyms: protein glycylase activity, elongating
Parent terms: is a protein-glycine ligase activity
